Organism: Homo sapiens
Source: singleCellBase
Tissue: Liver

Markers, PMID 32479746 (1):
XK

Markers, PMID 30348985 (3):
- CD74 (CD74 molecule)
- CSTA (cystatin A)
- LYZ (lysozyme)

Markers, PMID 32479746 (1):
- XK (X-linked Kx blood group antigen, Kell and VPS13A binding protein)

Markers, PMID 31156626 (1):
- CD68 (CD68 molecule)

Markers, PMID 33357445 (3):
CD163, CD68, FCGR3A

Markers, PMID 33357445 (2):
- CD163 (CD163 molecule)
- CD68 (CD68 molecule)

Markers, PMID 32505533 (1):
CD14

Markers, PMID 32479746 (1):
- TREM2 (triggering receptor expressed on myeloid cells 2)

Markers, PMID 31588021 (4):
- CD68 (CD68 molecule)
- CD163 (CD163 molecule)
- CD14 (CD14 molecule)
- CSF1R (colony stimulating factor 1 receptor)

Markers, PMID 32976798 (1):
- FOLR2 (folate receptor beta)

Markers, PMID 32976798 (1):
SPP1

Markers, PMID 33298893 (1):
TREM2

Cell type: Macrophages, Liver
Subtypes: CD163; CD68 macrophages; FCN1; M1 macrophages; M2 macrophages; Tumor associated macrophages; Tumor associated macrophages 1; Tumor associated macrophages 2
Papers: Host-Viral Infection Maps Reveal Signatures of Severe COVID-19 Patients | Single cell RNA sequencing of Human liver reveals distinct intrahepatic macrophage populations | Chronic Liver Disease in Humans Causes Expansion and Differentiation of Liver Lymphatic Endothelial cellss | Single-cell landscape of the ecosystem in early-relapse hepatocellular carcinoma | Single cell transcriptomic architecture and intercellular crosstalk of Human intrahepatic cholangiocarcinoma
